Organism: Homo sapiens
Source: MSigDB 2026.2.Hs, Human Phenotype Ontology

Members (389):
ACBD6, ACO2, ACSF3, ADA2, ADAM22, ADGRG1, ADGRV1, ADPRS, ADRA2B, AFF3, AFG2B, AGO1, AHDC1, AKT1, AKT3, ALDH7A1, AMACR, AP2M1, AP3D1, AP4S1, APC2, ARF1, ARFGEF2, ARHGEF9, ARV1,
ARX, ATP1A2, ATP1A3, ATP5PO, ATP6V0A1, ATP6V0C, ATP6V1A, ATP6V1B2, ATXN10, BAIAP2, BAP1, BCKDK, BORCS8, BRAT1, BTD, CABP4, CACNA1A, CACNA1C, CACNA1D, CACNA1E, CACNA2D1, CAMK2B, CAMTA1, CAPRIN1, CARS2,
CASK, CASR, CDC40, CDH2, CDKL5, CEP85L, CHD2, CHRNA2, CHRNA4, CHRNB2, CIC, CLCN3, CLCN4, CLCNKB, CLN6, CLN8, CNKSR2, CNTN2, CNTNAP2, COL4A1, COL4A2, COPB1, COQ4, COX11, CPA6,
CPLX1, CRELD1, CRH, CRIPT, CRNKL1, CSF1R, CST3, CTNND2, CTSF, CUX2, CYP26C1, DCX, DEPDC5, DMXL2, DNM1, DNM1L, DOCK7, DOLK, DPAGT1, DPYD, DPYSL5, DYNC1H1, EEFSEC, EHMT1, EIF4A2,
EN1, EPG5, EPM2A, ERMARD, ESAM, EXOC7, EXTL3, FA2H, FAR1, FBP2, FBXL4, FBXO22, FBXO28, FGF12, FGF13, FGFR3, FIG4, FLNA, FMN2, FOXG1, FRRS1L, FRYL, FZR1, GABBR2, GABRA1,
GABRA3, GABRA5, GABRB3, GABRD, GABRG2, GAL, GALNT2, GAMT, GCSH, GJC2, GLI3, GLUL, GLYCTK, GNAI1, GNAO1, GNB1, GNB2, GOLGA2, GOSR2, GRIA2, GRIA3, GRIK2, GRIN1, GRIN2A, GRIN2B,
GRM7, GTF3C3, H4C5, HACE1, HCN1, HHAT, HID1, HIVEP2, HTT, IER3IP1, IFNG, INPP4A, ITPR1, KCNA1, KCNB1, KCNC2, KCNH5, KCNJ10, KCNJ11, KCNK4, KCNMA1, KCNQ2, KCNQ3, KCNQ5, KCNT1,
KCTD7, KDM6A, KDM6B, KICS2, KLHL20, KMT2D, LAMA2, LAMC3, LGI1, LGI4, LRP5, MACF1, MAP1B, MAPK10, MARCHF6, MAST3, MBOAT7, MDGA2, MDH2, MED16, METTL23, MICAL1, MRAP, MSL2, MT-CO1,
MT-CO2, MT-CO3, MT-ND1, MT-ND4, MT-ND5, MT-ND6, MT-TF, MT-TH, MT-TL1, MT-TL2, MT-TQ, MT-TS1, MT-TS2, MT-TW, MTFMT, MTHFR, MTHFS, MTOR, MYT1L, NACC1, NARS1, NBEA, NCDN, NDC1, NDUFA2,
NDUFAF6, NECAP1, NEDD4L, NEUROD2, NEXMIF, NF1, NF2, NFU1, NGLY1, NHLRC1, NPRL2, NPRL3, NR4A2, NSD1, NUS1, OPHN1, OTUD7A, PACS1, PACS2, PAFAH1B1, PCDH12, PCDH19, PCYT2, PDE2A, PDGFB,
PDSS2, PEX1, PEX3, PGBD5, PHGDH, PI4KA, PIGA, PIGP, PIGQ, PIGS, PIGW, PIK3CA, PLCB1, PLPBP, PNKP, PNPLA8, POGZ, POLG, POLR3A, POLRMT, POU4F1, PPFIBP1, PPIL1, PPOX, PPP2CA,
PPP2R5C, PPP2R5D, PPP3CA, PRMT7, PRRT2, PSAP, PTPN23, PURA, PUS3, PYCR2, RAPGEF2, RARS1, RELN, RERE, RFC4, RHOBTB2, RNH1, RNU12, RNU2-2, RNU5B-1, ROGDI, RPL10, RRP12, SAMD12, SATB1,
SCN1A, SCN1B, SCN2A, SCN3A, SCN8A, SCN9A, SDHA, SDHAF1, SDHB, SDHD, SEC31A, SIK1, SLC12A3, SLC12A5, SLC13A5, SLC1A2, SLC1A3, SLC22A5, SLC25A10, SLC25A22, SLC2A1, SLC31A1, SLC32A1, SLC35A3, SLC38A3,
SLC6A1, SMARCAL1, SMARCB1, SMARCE1, SMC1A, SMO, SMS, SNORD118, SPOUT1, SPTAN1, SPTBN1, SRPX2, ST3GAL3, STRADA, STX1B, STXBP1, SUFU, SUPT16H, SYN1, SYNGAP1, SZT2, TANGO2, TBC1D24, TBCK, TBK1,
TCP1, TERT, TFE3, TGFB1, TICAM1, TLR3, TM2D3, TMEM63B, TMEM94, TMTC3, TNRC6A, TOP2B, TRAF3, TRAF7, TREX1, TRIM8, TSC1, TSC2, TUBA1A, TUBB2B, TUBB3, UBR5, UFSP2, UGGT1, UNC13A,
UNC93B1, VAMP2, VARS1, VARS2, VPS11, VPS35L, WARS2, WDR45B, WWOX, YEATS2, YWHAG, ZEB2, ZFHX3, ZNFX1

Gene list: HP_FOCAL_ONSET_SEIZURE
Focal-onset seizure. A focal-onset seizure is a type of seizure originating within networks limited to one hemisphere. They may be discretely localized or more widely distributed, and may originate in subcortical structures. [HPO_CONTRIBUTOR:jalbers, PMID:28276060, PMID:28276064]
Exact source: HP:0007359
